GO term: regulation of AMPA glutamate receptor clustering
Species: Macaca mulatta
Database: Gene Ontology annotations
Description: Any process that modulates the frequency, rate or extent of AMPA glutamate receptor clustering.
Identifier: GO:1904717
Synonyms: regulation of alpha-amino-3-hydroxy-5-methyl-4-isoxazole propionate selective glutamate receptor clustering; regulation of AMPA receptor clustering
Parent terms: is a regulation of glutamate receptor clustering
Regulates: regulates AMPA glutamate receptor clustering
Aspect: biological process
Evidence codes: IEA electronic annotation

Genes annotated directly (3):
- IQSEC2 (IQ motif and Sec7 domain ArfGEF 2): involved in, IEA
- SHISA6 (shisa family member 6): involved in, IEA
- SHISA7 (shisa family member 7): involved in, IEA
